Organism: Homo sapiens
Source: Enrichr library Orphanet Augmented 2021
Set type: genes associated with a disease
Resource: http://www.orphadata.org/

Genes (109):
ABHD13, ACAP2, ACTR3, AFTPH, AKT1, ANXA7, AP5M1, ARPC3, ATP11B, BROX, C3orf38, C6orf62, CAPZA1, CAPZA2, CD164, CEPT1, CMTM6, CNBP, COMMD8, COPB1, CRNKL1, CTBS, DCUN1D1, DLD, EDEM3,
EIF2A, FAM114A2, FAM91A1, FBXL3, FBXO8, FOXN2, FPGT, FYTTD1, GABPA, GHITM, GNA13, GPBP1L1, GTF2B, HADHB, HELQ, ITCH, KLHL8, KLLN, LYPLA1, LYSMD3, MARCHF7, MAT2B, MBNL1, MMADHC, MOB1A,
MTM1, MTMR6, MYNN, NCK1, OMA1, OSGIN2, PEX2, PGGT1B, PIK3CA, PLEKHF2, PPP2R5A, PPP4R3B, PPP6C, PRELID3B, PTBP3, PTEN, PYROXD1, RABL3, RBM18, RNF13, RNF6, RNFT1, SCP2, SCYL2, SDHB,
SDHC, SDHD, SEC23B, SEL1L, SELENOF, SELENOT, SEPSECS, SHLD2, SHOC2, SLC25A40, SNX2, SPOPL, STXBP3, TANK, TENT2, TM9SF2, TMED5, TOR1AIP1, TRAPPC13, TRAPPC8, TSNAX, UBE2D3, UBE4A, UFL1, UHMK1,
UMAD1, USF3, USP38, VAMP7, VPS4B, WASHC4, YME1L1, YTHDF3, ZNF654

Gene list: Cowden syndrome ORPHA:201
